# CUGUUCU

Organism: Rattus norvegicus
Source: miEAA, miRBase Seed family mature

microRNAs (1):
- rno-miR-26b-3p
